Organism: Rattus norvegicus
Source: Reactome, Enrichment Map gene sets
Note: members projected from human orthologs

Genes (6):
- Myo19 (myosin XIX)
- Trak1 (trafficking kinesin protein 1)
- Mfn2 (mitofusin 2)
- Trak2 (trafficking kinesin protein 2)
- Mfn1 (mitofusin 1)
- Rhot2 (ras homolog family member T2)

Pathway: Miro GTPase Cycle
Identifier: 10186933
